Organism: Homo sapiens
Source: DisGeNET, curated associations
Class: Pathologic Function

Associated genes (7):
- IGFALS (insulin like growth factor binding protein acid labile subunit): score 0.60; CTD, GENOMICS_ENGLAND; 2 papers
- KISS1 (KiSS-1 metastasis suppressor): score 0.40; CTD; 1 papers
- LEPR (leptin receptor): score 0.40; CTD; 1 papers
- KISS1R (KISS1 receptor): score 0.40; CTD; 1 papers
- CRH (corticotropin releasing hormone): score 0.30; CTD; 1 papers
- LHB (luteinizing hormone subunit beta): score 0.30; CTD; 1 papers
- BSCL2 (BSCL2 lipid droplet biogenesis associated, seipin): score 0.30; CTD; 1 papers

Disease: Delayed Puberty
UMLS: C0034012
